Organism: Rattus norvegicus
Source: Gene Ontology annotations
Aspect: molecular function
Evidence codes: IBA biological aspect of ancestor; IDA direct assay; IEA electronic annotation; IPI physical interaction; ISO sequence orthology; ISS sequence or structural similarity

Genes annotated directly (11):
- Arih2 (ariadne RBR E3 ubiquitin protein ligase 2): enables, IBA; ISO
- Aup1 (AUP1, lipid droplet regulating VLDL assembly factor): enables, ISS; ISO
- Grik2 (glutamate ionotropic receptor kainate type subunit 2): enables, IPI with Ube2i PMID:17486098
- Marchf7 (membrane associated ring-CH-type finger 7): enables, IBA; ISO
- Prkn (parkin RBR E3 ubiquitin protein ligase): enables, ISS; IBA; IEA; ISO
- Rasd2 (RASD family, member 2): enables, IPI with Ube2i PMID:19498170
- Rnf180 (ring finger protein 180): enables, IBA; IEA; ISO
- Rnf4 (ring finger protein 4): enables, IPI with RGD:1317341 PMID:21857666
- Rnf40 (ring finger protein 40): enables, IDA PMID:12121982
- Siah2 (siah E3 ubiquitin protein ligase 2): enables, IDA PMID:11786535; IBA
- Tollip (toll interacting protein): enables, IPI with Ube2i PMID:19198660; IBA

Genes annotated directly: enables, IBA (5):
Ankib1 Rnf19b Rnf217 Siah1 Ube3d

Genes annotated directly: enables, ISO (6):
Arih1, Foxl2, Traf6, Ube2v1, Ube2v1l1, Zmym2

Genes annotated directly: enables, IEA; ISO (4):
- Ppara (peroxisome proliferator activated receptor alpha)
- Marchf6 (membrane associated ring-CH-type finger 6)
- Trim72 (tripartite motif containing 72)
- Rnf125 (ring finger protein 125)

GO term: ubiquitin conjugating enzyme binding
Binding to a ubiquitin conjugating enzyme, any of the E2 proteins.
Identifier: GO:0031624
Parent terms: is a ubiquitin-like protein conjugating enzyme binding
